microRNA set: NONMMUG004788
Species: Mus musculus
Database: miEAA, NPInter mature

microRNAs (14):
- mmu-miR-381-3p
- mmu-miR-423-3p
- mmu-miR-6921-5p
- mmu-miR-135b-5p
- mmu-miR-6339
- mmu-miR-6369
- mmu-miR-5124b
- mmu-miR-135a-5p
- mmu-miR-338-3p
- mmu-miR-6413
- mmu-miR-6361
- mmu-miR-6410
- mmu-miR-539-3p
- mmu-miR-24-3p
